# COR-L23

Organism: Homo sapiens
Source: Harmonizome dataset COSMIC Cell Line Gene Mutation Profiles
Set type: cell line
Association: gene-cell line associations by mutation of gene in cell line
Measurement: gene mutation by data aggregation

disease: carcinoma, large cell (Cell Line Ontology, CLO_0002585)

Genes (384):
A2M, A2ML1, ABCA3, ABCD3, ABRA, ADAMTS17, ADAMTS2, ADARB2, AGA, AGBL1, AKNAD1, ALG12, ALK, ANKRD17, ANKRD30A, ANKRD36C, ANKRD52, ANKRD60, ANXA2, APH1A, AQP1, ARFIP2, ARHGAP22, ARHGAP26, ARHGEF38,
ARSL, ATAD2, ATG4B, ATP6V1B2, ATRX, B3GALT1, BAG1, BARHL1, BAZ2B, BCHE, BCL9L, BRD1, BSN, C9, CACNA1E, CACNA2D1, CACNG4, CARD9, CCBE1, CCDC136, CCDC142, CCDC17, CCDC180, CCDC71, CCDC74B,
CCKBR, CD160, CD4, CDC42EP2, CDH18, CDH26, CDH5, CDH7, CDH8, CDK11B, CDKN3, CFAP53, CFAP70, CHD7, CHST15, CKAP5, CLCN1, CLDN10, CLVS2, CNTN5, CNTNAP3, CNTNAP4, COQ4, COQ8B, COX5A,
CPEB1, CPLX4, CRYL1, CSGALNACT2, CTIF, CTNNA2, CUX2, CXCL9, CYP2C9, DACH1, DAGLB, DDX11, DENND2A, DENND6B, DHX37, DIAPH2, DICER1, DLGAP2, DLGAP3, DMRT2, DNAH1, DNAH14, DNAH7, DNAH9, DPH2,
DPYSL4, DSG1, DST, DUS2, DUSP5, DYNC1H1, EML4, ENAM, EPHA6, EPPK1, ERCC6, ESF1, EXD3, EYA4, FAM170A, FAM91A1, FAT2, FBF1, FBLN5, FBXL7, FCAR, FCHSD1, FDFT1, FER1L6, FES,
FKBP8, FOXN3, FREM1, FRMD4A, FSTL5, GABBR1, GALNT8, GARIN6, GCK, GIMAP6, GLDN, GLO1, GLP1R, GLRA1, GLRA3, GLUD1, GPAT3, GPAT4, GPC4, GPNMB, GSTO2, GTF2IRD2B, GTF3C4, HELZ2, HERC1,
HSD3B2, HTR2A, HYCC1, HYDIN, IFNLR1, IL18R1, IL20RA, INA, INSRR, INTS1, INTS4, ITGAD, ITGAX, ITGB5, ITSN2, JAGN1, KCND2, KCNH3, KCNJ3, KCNK5, KHDC4, KIAA1671, KIF1A, KIF21B, KIF5B,
KIRREL3, KLC1, KLHDC7B, KLHL1, KLK12, KLRD1, KMT5C, KRAS, KRTAP10-6, KRTAP5-2, KRTAP5-3, LDHD, LHPP, LHX3, LMBR1, LMTK2, LRRC27, LRRC37A, MACF1, MAGEB4, MAGEC1, MAN2C1, MAP2K5, MAP2K7, MAP7,
MASP1, MAT2B, MED12, MED12L, MED15, MEF2C, METTL1, MGAM, MS4A6A, MS4A7, MTFR2, MTUS2, MUC1, MUC12, MUC19, MUC4, MYH2, MYO7A, MYT1L, NAV3, NCAPD3, NEIL2, NELL1, NID1, NLGN4X,
NLRP10, NPC1L1, NRROS, ODF1, OGN, OIT3, OR10H5, OR11L1, OR2F2, OR2T11, OR4X2, OR52N4, OR5L1, OR9G1, OR9G4, OXR1, PAG1, PAPPA2, PCDH15, PCDH9, PCLO, PCM1, PDCD11, PDE4D, PEX7,
PGBD4, PHF19, PIK3C2B, PKD2, PKHD1, PLA2R1, PLCL2, PLPBP, PNMA8B, POFUT3, PORCN, POTEC, POU2F3, PRNT, PROM1, PROX1, PRRX2, PSPC1, PTH, PTH2R, PTPA, PTPN11, PTPN5, PTPRD, PTPRF,
PTPRM, PTPRS, PTX4, PZP, RAB11FIP5, RAB6A, RASAL1, RASAL2, RBBP6, RBBP8, RBMS1, RBP3, RELCH, REV1, RHOC, RICTOR, RMI1, RP1, RPGRIP1L, RPUSD2, RUBCN, S100A1, SAGE1, SCARA3, SELP,
SEMA3C, SEMA6D, SERPINA1, SETMAR, SH3PXD2A, SI, SIAH2, SIGLEC1, SIX6, SLC12A3, SLC15A1, SLC26A5, SLC35H1, SLC43A1, SLC4A11, SLC4A3, SLCO1B1, SLCO6A1, SLF2, SLIT2, SMARCA4, SMARCAL1, SNAP25, SNX32, SOSTDC1,
SOWAHC, SPATA31A6, SRPRA, SS18L1, ST6GALNAC5, STT3B, SYT12, TAS2R40, TBC1D2, TEX14, TFDP3, THADA, THOC2, TIAM1, TMEM116, TMEM179, TMEM45A, TNC, TNFSF8, TNPO3, TPTE, TPTE2, TRAPPC10, TRPA1, TRPC7,
TSHR, TSN, TSNAXIP1, TTI1, TTN, TXNDC5, UBXN4, UGGT1, UNC13A, USP19, USP24, VCAM1, VDAC3, WASHC4, WDPCP, XPA, YME1L1, ZBTB47, ZBTB48, ZDHHC1, ZDHHC17, ZFAND3, ZFP28, ZFP37, ZFYVE26,
ZMIZ1, ZNF254, ZNF304, ZNF439, ZNF678, ZNF716, ZNF804B, ZNF891, ZSCAN5DP
